GO term: positive regulation of glomerular mesangial cell proliferation
Species: Homo sapiens
Database: Gene Ontology annotations
Description: Any process that increases the frequency, rate or extent of glomerular mesangial cell proliferation.
Identifier: GO:0072126
Parent terms: is a regulation of glomerular mesangial cell proliferation; is a positive regulation of cell proliferation involved in kidney development
Regulates: positively regulates glomerular mesangial cell proliferation
Child terms with annotated genes: positive regulation of glomerular metanephric mesangial cell proliferation (1)
Aspect: biological process
Evidence codes: IDA direct assay; IEA electronic annotation; IMP mutant phenotype

Genes annotated directly (2):
- IL6R (interleukin 6 receptor): involved in, IMP PMID:26563755
- PDGFB (platelet derived growth factor subunit B): involved in, IDA PMID:11788434; IDA PMID:16014047

Genes annotated directly: involved in, IEA (4):
ITGB3, PDGFD, CFLAR, SERPINB7

Further genes annotated to more specific terms (1):
- EGR1 (early growth response 1)
